immunoglobulin mediated immune response (GO:0016064)
Rattus norvegicus, miEAA, GO Annotations indirect mature

microRNAs (3):
rno-miR-199a-5p rno-miR-27a-3p rno-miR-181c-5p
